Organism: Homo sapiens
Source: HGNC gene groups

Members (3):
- GGA1
- GGA2
- GGA3

Gene group: Golgi associated, gamma adaptin ear containing, ARF binding proteins (GGA)
References: PMID:10747089.
Identifier: HGNC group 1031
